Organism: Homo sapiens
Source: Harmonizome dataset HMDB Metabolites of Enzymes
Set type: metabolite
Association: protein-metabolite associations by manual literature curation
Measurement: association by literature curation

Genes (108):
- PRKCG (protein kinase C gamma)
- TRPC7 (transient receptor potential cation channel subfamily C member 7)
- KSR2 (kinase suppressor of ras 2)
- RASGRP1 (RAS guanyl releasing protein 1)
- VAV3 (vav guanine nucleotide exchange factor 3)
- PRKCZ (protein kinase C zeta)
- AWAT2 (acyl-CoA wax alcohol acyltransferase 2)
- PLCD1 (phospholipase C delta 1)
- DGKE (diacylglycerol kinase epsilon)
- ROCK2 (Rho associated coiled-coil containing protein kinase 2)
- PLCG2 (phospholipase C gamma 2)
- PNLIP (pancreatic lipase)
- PRKCI (protein kinase C iota)
- DGKI (diacylglycerol kinase iota)
- LIPG (lipase G, endothelial type)
- PLCD4 (phospholipase C delta 4)
- PRKCD (protein kinase C delta)
- PRKD1 (protein kinase D1)
- MOGAT1 (monoacylglycerol O-acyltransferase 1)
- LIPF (lipase F, gastric type)
- PLCB4 (phospholipase C beta 4)
- PNLIPRP1 (pancreatic lipase related protein 1)
- DGKA (diacylglycerol kinase alpha)
- PLCD3 (phospholipase C delta 3)
- CHPT1 (choline phosphotransferase 1)
- DGKK (diacylglycerol kinase kappa)
- SGMS2 (sphingomyelin synthase 2)
- UNC13A (unc-13 homolog A)
- MYO9B (myosin IXB)
- DGKH (diacylglycerol kinase eta)
- CDC42BPG (CDC42 binding protein kinase gamma)
- BRAF (B-Raf proto-oncogene, serine/threonine kinase)
- RASSF1 (Ras association domain family member 1)
- GAL3ST1 (galactose-3-O-sulfotransferase 1)
- DAGLB (diacylglycerol lipase beta)
- SLC27A1 (solute carrier family 27 member 1)
- STAC3 (SH3 and cysteine rich domain 3)
- ARHGAP29 (Rho GTPase activating protein 29)
- RASGRP2 (RAS guanyl releasing protein 2)
- RAPGEF2 (Rap guanine nucleotide exchange factor 2)
- CDIPT (CDP-diacylglycerol--inositol 3-phosphatidyltransferase)
- PRKD2 (protein kinase D2)
- SGMS1 (sphingomyelin synthase 1)
- ROCK1 (Rho associated coiled-coil containing protein kinase 1)
- DGAT2L6 (diacylglycerol O-acyltransferase 2 like 6)
- VAV2 (vav guanine nucleotide exchange factor 2)
- KSR1 (kinase suppressor of ras 1)
- PITPNM1 (phosphatidylinositol transfer protein membrane associated 1)
- UNC13B (unc-13 homolog B)
- TRPC6 (transient receptor potential cation channel subfamily C member 6)
- PLCH2 (phospholipase C eta 2)
- CDS2 (CDP-diacylglycerol synthase 2)
- MOGAT3 (monoacylglycerol O-acyltransferase 3)
- PLPP1 (phospholipid phosphatase 1)
- DGAT2 (diacylglycerol O-acyltransferase 2)
- PRKCA (protein kinase C alpha)
- AGK (acylglycerol kinase)
- DAGLA (diacylglycerol lipase alpha)
- PLPP3 (phospholipid phosphatase 3)
- DEF8 (differentially expressed in FDCP 8 homolog)
- PCYT1A (phosphate cytidylyltransferase 1A, choline)
- LPL (lipoprotein lipase)
- DGKQ (diacylglycerol kinase theta)
- PLCB2 (phospholipase C beta 2)
- LIPE (lipase E, hormone sensitive type)
- PLCE1 (phospholipase C epsilon 1)
- CEL (carboxyl ester lipase)
- PRKCB (protein kinase C beta)
- PNPLA2 (patatin like domain 2, triacylglycerol lipase)
- TNS2 (tensin 2)
- MOGAT2 (monoacylglycerol O-acyltransferase 2)
- ARHGEF28 (Rho guanine nucleotide exchange factor 28)
- ARAF (A-Raf proto-oncogene, serine/threonine kinase)
- UNC13C (unc-13 homolog C)
- PNLIPRP2 (pancreatic lipase related protein 2 (gene/pseudogene))
- PRKCQ (protein kinase C theta)
- RASGRP4 (RAS guanyl releasing protein 4)
- PLCB1 (phospholipase C beta 1)
- PLEKHM1 (pleckstrin homology and RUN domain containing M1)
- LIPC (lipase C, hepatic type)
- CDC42BPB (CDC42 binding protein kinase beta)
- PRKD3 (protein kinase D3)
- DGAT1 (diacylglycerol O-acyltransferase 1)
- PNPLA3 (patatin like domain 3, 1-acylglycerol-3-phosphate O-acyltransferase)
- TRPC3 (transient receptor potential cation channel subfamily C member 3)
- GMIP (GEM interacting protein)
- RAF1 (Raf-1 proto-oncogene, serine/threonine kinase)
- PLPP2 (phospholipid phosphatase 2)
- AWAT1 (acyl-CoA wax alcohol acyltransferase 1)
- CDS1 (CDP-diacylglycerol synthase 1)
- PRKCH (protein kinase C eta)
- PNLIPRP3 (pancreatic lipase related protein 3)
- PLCZ1 (phospholipase C zeta 1)
- CDC42BPA (CDC42 binding protein kinase alpha)
- PLEKHM3 (pleckstrin homology domain containing M3)
- ARHGAP45 (Rho GTPase activating protein 45)
- PRKCE (protein kinase C epsilon)
- PNPLA4 (patatin like domain 4, phospholipase and triacylglycerol lipase)
- DGKD (diacylglycerol kinase delta)
- PGS1 (phosphatidylglycerophosphate synthase 1)
- DGKB (diacylglycerol kinase beta)
- AKAP13 (A-kinase anchoring protein 13)
- DGKG (diacylglycerol kinase gamma)
- PLCG1 (phospholipase C gamma 1)
- PLCB3 (phospholipase C beta 3)
- CIT (citron rho-interacting serine/threonine kinase)
- PLCH1 (phospholipase C eta 1)
- ARHGEF2 (Rho/Rac guanine nucleotide exchange factor 2)

Gene list: DG(14:1n5/0:0/20:3n9)
Link: http://www.hmdb.ca/metabolites/HMDB56139
